Organism: Pseudomonas aeruginosa PAO1
Source: Gene Ontology annotations
Aspect: molecular function
Evidence codes: IBA biological aspect of ancestor

Genes annotated directly (1):
- PA4606 (hypothetical protein): enables, IBA

GO term: pyruvate secondary active transmembrane transporter activity
Enables the transfer of pyruvate from one side of a membrane to the other, up its concentration gradient. The transporter binds the solute and undergoes a series of conformational changes. Transport works equally well in either direction and is driven by a chemiosmotic source of energy. Secondary active transporters include symporters and antiporters.
Identifier: GO:0005477
Parent terms: is a secondary active monocarboxylate transmembrane transporter activity; is a pyruvate transmembrane transporter activity
